# negative regulation of glycogen biosynthetic process

Organism: Sus scrofa
Source: Gene Ontology annotations
Aspect: biological process
Evidence codes: IBA biological aspect of ancestor; IEA electronic annotation

Any process that stops, prevents, or reduces the frequency, rate or extent of the chemical reactions and pathways resulting in the formation of glycogen.

Genes annotated directly (3):
- ENPP1 (ectonucleotide pyrophosphatase/phosphodiesterase 1): involved in, IEA
- INPP5K (inositol polyphosphate-5-phosphatase K): involved in, IEA
- PASK (PAS domain containing serine/threonine kinase): involved in, IBA; IEA

Identifier: GO:0045719
Synonyms: down regulation of glycogen biosynthetic process; down-regulation of glycogen biosynthetic process; downregulation of glycogen biosynthetic process; negative regulation of glycogen anabolism; negative regulation of glycogen biosynthesis; negative regulation of glycogen formation
Parent terms: is a regulation of glycogen biosynthetic process; is a negative regulation of macromolecule biosynthetic process; is a negative regulation of glycogen metabolic process
Regulates: negatively regulates glycogen biosynthetic process
